box H/ACA sno(s)RNA 3'-end processing
Homo sapiens, Gene Ontology annotations

Any process involved in forming the mature 3' end of a box H/ACA RNA molecule.

Identifier: GO:0000495
Synonyms: box H/ACA RNA 3' end processing
Parent terms: is a sno(s)RNA 3'-end processing; is a box H/ACA sno(s)RNA processing
Aspect: biological process
Evidence codes: IBA biological aspect of ancestor; IDA direct assay

Genes annotated directly (2):
- DKC1 (dyskerin pseudouridine synthase 1): involved in, IBA
- PARN (poly(A)-specific ribonuclease): involved in, IDA PMID:22442037
